Organism: Macaca mulatta
Source: Gene Ontology annotations
Aspect: biological process
Evidence codes: IEA electronic annotation

Genes annotated directly (1):
- PKD2 (polycystin 2, transient receptor potential cation channel): involved in, IEA

GO term: metanephric cortical collecting duct development
The process whose specific outcome is the progression of the metanephric cortical collecting duct over time, from its formation to the mature structure. The metanephric cortical collecting duct is the portion of the metanephric collecting duct that resides in the renal cortex.
Identifier: GO:0072219
Parent terms: is a cortical collecting duct development
